# CD4 receptor binding

Organism: Gallus gallus
Source: Gene Ontology annotations
Aspect: molecular function
Evidence codes: IEA electronic annotation

Binding to a CD4, a receptor found on the surface of T cells, monocytes and macrophages.

Genes annotated directly (3):
- CD74 (CD74 molecule): enables, IEA
- LCK (LCK proto-oncogene, Src family tyrosine kinase): enables, IEA
- PLSCR1 (phospholipid scramblase 1): enables, IEA

Identifier: GO:0042609
Parent terms: is a signaling receptor binding
